GO term: sodium:proton antiporter activity
Species: Danio rerio
Database: Gene Ontology annotations
Description: Enables the transfer of a solute or solutes from one side of a membrane to the other according to the reaction: Na+(out) + H+(in) = Na+(in) + H+(out).
Identifier: GO:0015385
Synonyms: sodium/hydrogen antiporter activity; sodium:hydrogen antiporter activity; sodium:hydrogen exchange activity; sodium:hydrogen exchanger
Parent terms: is a sodium ion transmembrane transporter activity; is a metal cation:proton antiporter activity
Aspect: molecular function
Evidence codes: IEA electronic annotation

Genes annotated directly: enables, IEA (4):
- slc9a1a (solute carrier family 9 member A1a)
- slc9a2 (solute carrier family 9 member 2)
- slc9a6a (solute carrier family 9 member A6a)
- slc9a7 (solute carrier family 9 member 7)
